DDX47
Homo sapiens, miEAA, miRTarBase mature

microRNAs (9):
hsa-miR-23b-3p, hsa-miR-3945, hsa-miR-4253, hsa-miR-4714-3p, hsa-miR-552-3p, hsa-miR-6504-3p, hsa-miR-6862-5p, hsa-miR-7151-3p, hsa-miR-877-5p
